Disease: psoriasis 7
Species: Mus musculus
Database: Alliance of Genome Resources disease annotations
Description: A psoriasis that has material basis in variation in a region on chromosome 1p that includes IL23R.
Identifier: DOID:0111279
Synonyms: PSORS7
Parent terms: is a psoriasis
Evidence codes: IEA electronic annotation

Associated genes (1):
- Il23r (interleukin 23 receptor): implicated via orthology, IEA based on IL23R (Hsa)
